collagen type X trimer
Sus scrofa, Gene Ontology annotations

A collagen homotrimer of alpha1(X) chains; type X collagen triple helices form hexagonal networks (sheets).

Identifier: GO:0005599
Parent terms: is a network-forming collagen trimer; part of hexagonal collagen network
Aspect: cellular component
Evidence codes: IBA biological aspect of ancestor; IEA electronic annotation

Genes annotated directly (1):
- COL10A1 (collagen type X alpha 1 chain): part of, IBA; IEA
